# positive regulation of skeletal muscle fiber development (GO:0048743)

Organism: Danio rerio
Source: FishEnrichr library GO Biological Process GeneRIF
Set type: genes linked to the term through PubMed papers that mention both

Genes (9):
192346 ambra1a ambra1b carm1 mir499a nfixa prdm1a prmt5 sox6
